positive regulation of calcineurin-NFAT signaling cascade
Sus scrofa, Gene Ontology annotations

Any process that activates or increases the frequency, rate or extent of signaling via the calcineurin-NFAT signaling cascade.

Identifier: GO:0070886
Synonyms: positive regulation of calcineurin-NFAT signalling cascade; up regulation of calcineurin-NFAT signaling cascade; up-regulation of calcineurin-NFAT signaling cascade; upregulation of calcineurin-NFAT signaling cascade
Parent terms: is a regulation of calcineurin-NFAT signaling cascade; is a positive regulation of calcineurin-mediated signaling
Regulates: positively regulates calcineurin-NFAT signaling cascade
Aspect: biological process
Evidence codes: IBA biological aspect of ancestor; IEA electronic annotation; ISS sequence or structural similarity

Genes annotated directly (4):
- C10orf71: involved in, IBA; IEA
- CHP2 (calcineurin like EF-hand protein 2): involved in, IBA; IEA
- CIB1 (calcium and integrin binding 1): involved in, IBA; IEA
- LMCD1 (LIM and cysteine rich domains 1): involved in, IEA; ISS; IBA

Genes annotated directly: involved in, IEA (5):
- CAMTA1 (calmodulin binding transcription activator 1)
- CHERP (calcium homeostasis endoplasmic reticulum protein)
- PTBP1 (polypyrimidine tract binding protein 1)
- SLC9A1 (solute carrier family 9 member A1)
- SPPL3 (signal peptide peptidase like 3)
